Organism: Candida parapsilosis CDC317
Source: Gene Ontology annotations
Aspect: molecular function
Evidence codes: IEA electronic annotation

Genes annotated directly (1):
- CPAR2_207670 (uncharacterized protein): contributes to, IEA

GO term: tRNA-specific adenosine-34 deaminase activity
Catalysis of the reaction: adenosine34 in tRNA + H2O + H+ = inosine34 in tRNA + NH4+.
Identifier: GO:0052717
Synonyms: tRNA(Ala)-A34 deaminase activity
Parent terms: is a tRNA-specific adenosine deaminase activity
